MP_ABNORMAL_CIRCULATING_OSTEOCALCIN_LEVEL
Mus musculus, MSigDB 2026.2.Mm, Mammalian Phenotype Ontology

aberrant concentration in the blood of this noncollagenous protein hormone found in bone and dentin, which is secreted by osteoblasts

Exact source: MP:0011922

Members (11):
Itln1, Siglec15, Ifngr1, Mgp, Esr1, Bmal1, Suco, Adipoq, Nos3, Tmem64, Twsg1
